lateral septal area
Homo sapiens, Harmonizome dataset TISSUES Text-mining Tissue Protein Expression Evidence Scores

The lateral septal area; largest nuclear mass in this region, plays a pivotal role in various physiological processes, such as aggression, emotion, thermoregulation, water and food intake and sexual behaviour. (BRENDA Tissue and Enzyme Source Ontology, BTO_0003937)

Set type: tissue
Association: protein-tissue associations from automated text-mining of biomedical literature
Measurement: association by text-mining

Genes (29):
- MEA1 (male-enhanced antigen 1)
- CALB1 (calbindin 1)
- CALB2 (calbindin 2)
- CA13 (carbonic anhydrase 13)
- FOS (Fos proto-oncogene, AP-1 transcription factor subunit)
- CHAT (choline O-acetyltransferase)
- KNG1 (kininogen 1)
- AKR7A2 (aldo-keto reductase family 7 member A2)
- AVP (arginine vasopressin)
- GRIA1 (glutamate ionotropic receptor AMPA type subunit 1)
- UCN (urocortin)
- CLCA4 (chloride channel accessory 4)
- CLCA2 (chloride channel accessory 2)
- PDYN (prodynorphin)
- GAD2 (glutamate decarboxylase 2)
- CRH (corticotropin releasing hormone)
- TH (tyrosine hydroxylase)
- TAC1 (tachykinin precursor 1)
- CA4 (carbonic anhydrase 4)
- CLCA1 (chloride channel accessory 1)
- OPN4 (opsin 4)
- RBFOX3 (RNA binding fox-1 homolog 3)
- OPRM1 (opioid receptor mu 1)
- CA3 (carbonic anhydrase 3)
- HTR1A (5-hydroxytryptamine receptor 1A)
- CYP19A1 (cytochrome P450 family 19 subfamily A member 1)
- OXTR (oxytocin receptor)
- CRHR1 (corticotropin releasing hormone receptor 1)
- NPY (neuropeptide Y)
